# holoprosencephaly 12

Organism: Rattus norvegicus
Source: Alliance of Genome Resources disease annotations
Evidence codes: IEA electronic annotation

A holoprosencephaly that is characterized by abnormal separation of the embryonic forebrain resulting in dysmorphic facial features and often, but not always, impaired neurologic development and that has material basis in heterozygous mutation in the CNOT1 gene on chromosome 16q21.

Associated genes (1):
- Cnot1 (CCR4-NOT transcription complex, subunit 1): implicated via orthology, IEA based on CNOT1 (Hsa)

Identifier: DOID:0081398
Synonyms: holoprosencephaly 12, with or without pancreatic agenesis; HPE12
Parent terms: is a autosomal dominant disease; is a holoprosencephaly
